ZNF492 (zinc finger protein 492)
Homo sapiens, ChEA3 tissue library, fibroblast

Content: genes co-expressed with the factor in samples of this tissue

Co-expressed genes (300):
RP11-73B8.2, VN1R88P, ZFP30, ZNF479, BNIP3P30, MSH6, AC004004.2, SLC9A3P2, ZNF699, OR7H1P, ZNF723, BNIP3P35, ESCO2, DHRS2, BNIP3P31, OR7E19P, AACSP1, MARK2P11, ZNF733P, OR2L13, SFTA3, SKP2, FRG2EP, MIMS1, MSH2,
LIFR, ZNF679, H2AC19, ZNF676, UBTFL3, FTCD, CCDC144NL, MAPK9, ZNF714, NKX2-1, ADARB1, H2BC27P, ZNF727, ZNF680P1, CH17-53B9.2, PCLO, ZNF607, ZNF849P, RP11-10F11.3, FOXN2, PSG2, MEIOB, ZNF729, ZNF730, RP11-740C1.2,
MRGBP, ZNF542P, OR2X1P, C1QL4, AC092664.1, ZNF98, THAP12P8, H2AC11, ZNF354B, CLPTM1L, RP11-440D17.2, H3C3, TEX19, PXYLP1, SPATA31C2, GON4L, ZNF99, H3C10, ARK2C, ZNF841, RP5-928E24.4, H2BC11, CRIPT, H3C12, FAM110D,
H1-2, KB-1980E6.2, TLCD2, ZNF688, H2BC18, MIR9-1HG, LONRF2P1, H2AC13, GAN, ASGR1, CRB1, ZNF736P6Y, RP11-561N12.2, AICDA, ADAMTS18, FOXB1, NOVA1, RP1-296G17.3, ADRB1, MOBP, EMCN, PSD4, WDR74, PRKCE, RIPPLY3,
RND1, ZNF257, TBR1, TCEANC, TRMT9B, KLRK1, H1-4, NDUFV3, RP11-329N22.2, AC008686.1, PPIAL4G, HNF1B, SHISA9, FANCD2, CTD-2062F14.2, STAR, IFNL3P1, ATP8A2, KLF15, ZNF638, ZNF738, ZNF431, MSX1, CCDC170, RETREG1,
LRPPRC, SYT12, AC002310.11, MPP7, H2BC8, ADPRHL1, H3C15, H3C14, DGAT2, KCNMB4, CDH4, RP11-638L3.4, VN1R85P, ALG14, RP11-359H18.2, PLEKHJ1, PROSER3, UCN3, H2AC16, ADCY9, KRTAP4-16, PEAK3, SLITRK2, NIFKP4, RBBP8P1,
ABC7-42418200C9.1, PSG9, AFMID, GAD2, GCM1, OR7E148P, MAFA, FOXI2, SLC16A10, AC004386.4, OR8B5P, GDF7, AC092638.2, NPFFR1, RNMT, CICP27, NTNG2, DOK2, HELZ2, H2BC9, RP11-350E12.5, OR2L8, AC083899.1, CTD-2012B7.1, MAS1,
RP11-1E11.1, ERLIN2, H2BC5, WDR31, LILRA5, SCLY, FUT2, CRX, OPRK1, PCBD2, H2BC17, BLTP3A, PPM1B, CCL16, RPL23AP76, TMEM41A, POU2F3, PPIE, ZNF285, SENP2, RP11-350G24.2, NUCKS1, OR4K7P, TMPRSS11B, H2AZ2,
BCHE, UBTFL5, DNAH11, MCFD2, SLC25A48, LGI1, H3C8, DEK, ZNF850, FAR2P1, TCFL5, PGAM5, CHAF1B, PM20D2, CELF5, AC074141.3, H2BC26, BNIP3P29, NUP155, LMNB2, NOVA2, STAG2, PDSS1P2, ZNF736, ETV3,
H3C7, SKIDA1, GRIA4, PPIL6, SIX3, ICA1, MTRNR2L3, RP1-34B20.21, PAX6, DACT3, CDKL1, LMOD2, ZNF66, SLCO4A1, ZNF45, H2BC4, H4C14, SHISAL2A, RPLP0P2, ANKRD34A, MPZL3, DNAJB5P1, H4C11, AMER3, TRIP13,
ITGAX, LMO3, GTF2IP2, RP11-252A24.2, GSTO2, CD3G, PAK5, IRF4, RP11-503N18.5, AFF2, UBBP4, RPS6P21, AC004019.10, ZYG11A, GPLD1, BCL10, MEIOC, ZNF578, SLC12A5, RPL7P41, RP11-333E13.4, RHD, AQR, AC002429.5, RP11-628J14.1,
OR7E159P, HAUS2, PPP1R9A, NKAP, CCT5, KDM3B, ZNF284, RP11-766F14.2, POM121L9P, SFI1, RASA4B, CSPG5, DNAJC5, NDRG2, NKX2-8, COA5, H2AC6, TSPAN32, IPO5P1, RND2, H2BC12, ZNF844, CCNDBP1, RPS3AP46, FIS1
